Sacrococcygeal teratoma
Homo sapiens, Human Phenotype Ontology gene annotations

A teratoma arising in the sacro-coccygeal region.

Identifier: HP:0030736
Parent terms: is a Abnormal sacrum morphology; is a Teratoma
Child terms with annotated genes: Presacral teratoma (1)

Genes with this phenotype in their diseases (4):
- MNX1 (motor neuron and pancreas homeobox 1): Currarino syndrome (ORPHA:1552, very frequent)
- APC2 (APC regulator of Wnt signaling pathway 2): Sotos syndrome (ORPHA:821, very rare)
- SETBP1 (SET binding protein 1): Schinzel-Giedion midface retraction syndrome (OMIM:269150); Schinzel-Giedion syndrome (ORPHA:798, very rare)
- NSD1 (nuclear receptor binding SET domain protein 1): Sotos syndrome (ORPHA:821, very rare)
